ZR-75-1
Homo sapiens, Harmonizome dataset Klijn et al., Nat. Biotechnol., 2015 Cell Line Gene Expression Profiles

Set type: cell line
Association: gene-cell line associations by differential expression of gene across cell lines
Measurement: gene expression by RNA-seq

High expression (1389):
TEX19, SHOC2, GUSBP15, LOC100506354, ABCC11, LDAF1, PXMP4, BROX, RRP7BP, TOMM20, UBR1, ZFYVE19, TMEM62, CASTOR1, CYB5A, ZNF396, GUCD1, EFNA3, SERHL2, NENF, SPTLC2, WDR26, PAFAH2, PPP2R5A, MPHOSPH6,
PLEKHF2, PDCD4, PTP4A2, CLSTN3, TMEM183A, RAB11A, GLUD2, GPHN, WDR44, PNPO, MIR4680, SERHL, TMEM86A, FBXO28, CHP1, RAC3, RNASEL, ARF1, TTC39C, IARS2, ADIPOR1, GGCT, REEP5, LOC100130093, FAR2,
CYB561D2, BPNT1, PEX11A, SYT12, COX15, IRX5, SLC39A11, SCYL3, DCXR, SUMF1, TMEM205, ALDH3B2, ATP6V0D1, SORD, SETMAR, DUS2, STX6, EGF, MIR4742, COG2, TMEM134, SULT1A1, LPCAT3, PSKH1, FER1L5,
ABCA12, ACP2, PHKB, ALDH4A1, PCAT6, CNNM4, MTX1, PHB2, AIP, BLOC1S2, LRRC23, GALNT11, XBP1, JMJD4, RAB3D, BBIP1, SPMIP4, GGPS1, SLC44A4, HIBADH, SLC35D4, ARMC7, C1orf56, SNAP47, CDC42EP4,
S100A14, SULT1A2, C18orf32, SNPH, SPPL2A, CCDC126, PEX11B, HACL2, RNU7-1, BRF2, SLC50A1, LOC100506606, C12orf57, IMPACT, KCNE2, PRR15L, SLC25A18, IDH2, TRMT1L, RALA, ADPRHL1, TSPAN31, ARL8A, SPOPL, GUK1,
RAB29, EXOC8, TATDN3, TM9SF3, SLC4A5, CNIH4, RAB3GAP2, GPD1L, SNHG16, CLMN, SMIM22, NVL, UQCR10, PRSS27, DEGS1, CORO1B, CDC42SE1, AKR7A3, BZW2, KITLG, RPS6KB2, LEO1, FH, GPX4, ZNF687,
SRD5A3, CANT1, KREMEN2, KMO, RAB1B, NECAP1, EFNA4, TOP6BL, PSMD4, RASD2, ERLIN2, SEC11A, TRIM11, KDM5B, CCDC175, COG4, CLGN, KCTD3, RUSC1, ACBD3, CPNE3, APH1B, EIF4ENIF1, TSNAX, NHERF1,
DNAJA4, REEP6, TOM1L1, ODR4, NMRAL1, ZNF12, NSF, PIGN, FKBP4, LINC00467, LOC100653061, SEPHS2, SETD3, TMCO4, AP1B1, INPP5A, FAM86C2P, SLC26A11, AIDA, SH3YL1, STX17-AS1, GJA9, BAHD1, NIPSNAP1, LTAP1,
LOC100505942, MINDY1, LRRC8E, RAB21, CCDC152, RBM20, NECAB3, MARCHF9, PLEKHG6, DNAJC17, LGALS8, TBC1D30, HGD, CACNB4, PPT1, GOLGA5, TMEM87A, ARID4B, S1PR5, HID1, CMTM4, MIR4695, SELENOP, TCEA3, TMED3,
PDXDC1, DNAJC27-AS1, MISO1, AMZ2, EIF2D, KLHL12, NTAN1, GGT1, PRDX3, SYAP1, SLC39A6, PELI3, ANXA7, LSM1, PPP1CA, CCT6B, COQ5, GRHL1, LYPLAL1, PRUNE1, SMA4, ZCWPW2, MRPL55, AP3S2, ZNF555,
POLD4, EIF2AK1, SERF2-C15ORF63, NAIP, CDH1, SERF2, EEF1A2, TBK1, ASMTL, ERMP1, ISOC1, MAFG-AS1, ALDH6A1, C22orf15, SAR1B, ZNRF2, KLHDC9, SLC46A3, LRRC37A3, CRAT, SNRPD3, ABCB9, GPR108, OPN3, DLG3,
ARID3C, DHRS12, UEVLD, CISH, ACADSB, SLC31A1, NANOS1, VCF2, FTCDNL1, EMC3, SLC24A1, GALNT6, CREB3L4, TSPAN13, SSPN, RBP5, CA12, RAB11FIP1, BLVRA, ADAM15, STAP2, SPTSSA, CALCOCO2, NFKBIZ, TMEM128,
HMGXB4, ISCA2, MTM1, ZNF217, ZNF652, RPL15, HYKK, TMEM254, MIR1282, CYB561, DENND1B, LOC100289495, TMEM219, BAMBI, MIR3620, LOC100505666, MKNK2, SSH3, PYCR1, LRRC75B, SNX27, RCOR3, STYK1, ZBTB41, RAC1,
CLN3, STRN3, LOC100288798, C9orf152, AGAP2, PARK7, FBXO15, WBP1, GHITM, CHCHD10, COPS7A, JKAMP, C1orf35, SCRN2, SPG11, LRBA, ACACB, FRS2, ATIC, TMEM8B, CYB5R1, CES3, RPL17-C18orf32, ARL1, HYPK,
PRR14L, PIERCE1, ANO10, CD164, NEK2, CTBP2, PDCD4-AS1, KCTD18, SLAIN2, MLF2, ARFIP2, GOLGA7, PHF20, PAQR4, NPTN, NME4, INPP5J, JTB, ANKRD13D, OSR2, IL17RE, RAB4A, MSRB2, DCP1B, CEL,
TBCE, SELENBP1, HSPA1L, MAPK9, CD46, TMEM225B, PADI2, GDE1, AKT1, MIA3, MANBA, FAM120C, PLPBP, SPSB2, SLC16A14, ANGEL2, UBE2T, SMIM19, EMP2, ZBTB42, TMEM121, SP3, C2orf72, EEF1AKMT3, NR1H3,
CRABP2, CFAP184, SLC25A1, ATP5PD, TOB1, DENND10, GCHFR, FBXW2, CCDC149, TMED2, RMDN3, NFATC3, ARPIN-AP3S2, ECI2, MARCHF5, CCDC125, ATP6AP1, CYP2R1, SLC33A2, BLVRB, GCSHP3, PPP1R3D, CERS4, CD302, RAB26,
BAG4, KDELR2, METTL23, GPATCH2, ZFP90, LYSMD1, C17orf58, SDCCAG8, SRP9, FA2H, MRPL40, CFD, RBAK, TSTD1, SMARCD2, NSL1, EPN3, NDUFV2, C1orf53, RUNDC1, LITAF, GRINA, PECR, CRYBG1, ACOX1,
CCNG2, PLPP5, LOC283038, PPP3CB, DAP3, HHAT, TRIM3, SLC35A1, EIF1AD, KLHDC8B, AP2S1, ZFYVE21, B3GALNT2, SYNGR2, LDLRAD1, TMEM254-AS1, IBTK, PRXL2A, LRRCC1, USP3, COG6, CC2D2B, FLJ37035, USP3-AS1, BNIPL,
DPM3, ORMDL3, TM9SF2, FAM149B1, STOX1, GSPT1, IER3IP1, FAM204A, BBOF1, ZBTB7B, PSMG3-AS1, LGALS8-AS1, MAP3K8, MCCC2, MIR555, DCAF10, LDHD, DRG1, CCDC6, TSNAX-DISC1, KIAA0319L, LOC100132731, DARS2, DGCR6, TM7SF2,
CNDP2, ADIRF, DHRS4-AS1, ATP6V1E1, TXNL4A, TNFSF13, TEX56P, AGAP2-AS1, GSR, XYLT2, LAMTOR3, MSRB1, KATNAL2, VCF1, P4HB, TLCD1, ATOSA, EPB41L4B, STX17, MAST3, PIP5K1A, SLC39A1, MPPE1, FGFR4, TAF1A-AS1,
ADIRF-AS1, IGBP1, MT-TK, SH3BGRL, MAPK3, CLTC, NDRG3, POFUT3, ZDHHC1, TMEM9, CYFIP1, DBNDD1, TMEM63B, DYRK4, B3GALT4, MYLK3, EPB41L5, PPP1R3B, DLG5-AS1, EEF1AKMT2, ASMTL-AS1, ZCCHC2, PLA2G12A, TJP3, ERGIC2,
DYM, SEMA3F, ATP5F1A, CTSF, SLC19A2, TIMM17A, RAB25, RNF103, DNAJC27, ENOPH1, SPHAR, RASGRF1, RNASE4, THAP6, HDHD5, SPIRE1, TOM1, RGS9BP, CD24, TRPS1, SP6, TNFSF12-TNFSF13, HHIPL2, JPT2, PRODH,
TAF5L, TADA2B, TNFRSF10C, OCEL1, CNFN, STN1, VAC14, PIAS3, KIAA1671, MORC4, RAD9A, INO80B-WBP1, PSTPIP2, SPINT1, ARV1, PIK3IP1, SNX13, PCMTD1, HEXIM2, MARK4, UPRT, DALRD3, APOL4, H2AJ, TMEM183BP,
CCDC57, RAB18, SECISBP2L, GNPAT, MARCHF2, GRAMD1C, NOA1, POLR1F, FECH, ARL6IP5, RBM34, GREP1, SDHAF4, KICS2, CPS1, DKFZP586I1420, MIR4800, ETNK2, RTF1, RPL22, ATP5MJ, PEX6, SNAP29, RAB3A, MYO5B,
NAXE, BCKDK, YIPF1, DHTKD1, KLHL22, SUCLG2, RPS17, SCRN1, MIR1307, FOXJ2, STX12, SLX1A, OSER1-DT, RABL3, ZNF436, PCCA, PARD6A, RMND5B, C1RL, FAHD1, PI4KB, UBE2Q2, CPE, EFNA1, MTMR3,
CHKA, DNAH10, TEX264, STK16, ST6GALNAC2, SMPD3, ANKRD34A, MEGF9, UBE2Q1, HACD3, CARD14, TEX2, FERRY3, RPL38, GPR137B, TMEM25, LINC01176, COX18, SUFU, CCSAP, SPRTN, WWP1, FBXO36, UBQLN4, TFAP2A,
ZNF467, GARNL3, IRF2BP2, GTF2E1, RAB8B, FAM47E, CTTN, ZNF19, SPATA17, SURF1, DHX32, SHTN1, COPS9, VPS4B, SCIMP, AFTPH, MT-CO1, EMG1, CERS2, GATA3, NAPG, LNX1, DBP, RAB2A, PIP4K2C,
PPP1R15B, PDK3, CDKN1A, RELCH, ELL3, ABHD3, COP1, EIF4EBP2, ENTPD1, RTBDN, ASH2L, H2BC8, MFSD6, UBE2L3, DPY19L1P1, ALDH9A1, AHCTF1, BOLA2B, ANKS1B, FAM234B, MFAP3L, TRIM36, RHBDL3, TNRC6C, CCDC117,
OSBPL5, TP53INP2, CPT2, RND1, TP53TG1, EFCAB11, HAGH, PDK2, LINC02901, DCST1, ETFDH, FAH, LYPD3, GLTP, PMVK, PBX1, NDUFA10, DDX59, TMEM192, PEX5, TSFM, RILP, OS9, DHRS1, PCYOX1,
MRPL27, LARGE1, SNRNP25, MRPL58, FLYWCH2, NDUFA3, OSBPL2, MAGIX, CAB39L, RPS6KC1, C1orf198, RHOV, SLC2A4, ATP6V1G1, PIK3R2, CRIP1, TMED4, RBBP5, DENND10P1, PHC1, MYLIP, GOLM2, LOC145837, GAMT, DNAAF8,
HDAC11, TMBIM6, SERPINE3, OCRL, IFI30, MDS2, KCTD2, HSPA1A, SAR1A, IL17RC, ABCB6, P4HTM, CROT, PCED1B, BCAP31, CIAO3, RAB41, CDR2L, SCOC, TEX9, CSNK1D, KRCC1, SLX1A-SULT1A3, ALDOA, ADCY6,
TMCO1, CTPS2, TMEM268, RNPEP, VPS41, RIT1, LOC148709, RETREG3, AAGAB, ELAPOR1, VAC14-AS1, MRPL10, SMIM14, TMEM165, ANTKMT, RPS24, LMTK3, TOMM7, VPS37A, SLC30A9, MIR4761, APEH, APPBP2, RNF181, WAPL,
RAB27B, DDR1, N4BP3, TGFB3, EIF1AX, SPAG5-AS1, TOR1AIP1, LOC100131347, UNC93B1, SULT1A3, F8, APH1A, FSAF1, FASN, HIF1AN, SERTAD3, TMEM87B, YIPF6, CNIH2, EMC4, RPS27, INTS7, PRG4, TMEM9B, MDM2,
SNAP23, ADGRV1, PRRC1, CBX2, PRICKLE3, CA13, SMG7, AZIN1, GRID2IP, COX7A2, TTC8, STYXL1, VAMP8, ATP5MK, ING4, MT-TP, NKAP, UFD1, LOC113230, PSMA2, SETD7, ISG20L2, UQCRC2, GNS, MAPT,
ADORA2A, ERBB2, AK3, MTHFD2, NUP133, RMDN1, KIAA0232, CNOT2, CASP7, ABRAXAS2, RNF13, CEBPA, GSTO2, ST6GALNAC4, GMPR2, GASK1B, EAF1, TSPAN9, TOR1AIP2, GNG4, NMRK1, ESRP2, SLC66A3, WFS1, CFAP53,
GPR160, FLVCR1-DT, KMT5B, RNF135, TBC1D15, BCL2L13, ATG16L1, NFIB, NANS, PSEN1, ABAT, ST6GAL1, TNKS2-DT, RELL2, ROGDI, UBL3, IQCH, NDUFS8, TRAF3IP2, CDH3, AIMP1, PPA2, MAPK1, GFPT1, FADD,
ZRANB1, B4GALT3, ANG, LOC100507217, STARD10, TECR, ACBD5, ITFG1, MIR4728, PDZD2, GUSBP2, WDSUB1, TRUB1, ABCA3, FAM20B, RHPN1-AS1, IDNK, PSMB4, PIK3R3, ETFA, GBA1, COMMD7, ZC3H6, MIR4701, NDUFB10,
VSIG10L, SLC29A1, ATP6AP2, MRPL24, OAT, TBC1D10A, NUCB2, CBX3, ATG4D, SNAPC2, FAM220A, PRRG2, KRT10-AS1, ZNF57, PPM1A, CRY2, CPD, EEIG1, CRNDE, ATG5, TP53I11, RPL13AP5, SLC9A5, NDUFC1, PYGO2,
NDUFB1, LPGAT1, GOLPH3, B3GAT2, AKR7L, RAB13, GIN1, SARAF, CMBL, HECTD3, KDM2A, NIPA2, DDT, ZNF710, PATZ1, NFKBIA, ST3GAL5, TANK, UBL5, CCNT2-AS1, ANO1, CDIPTOSP, CBR4, CSPG5, ARMH3,
COX6B1, ZNF24, DBI, KRTCAP2, RHNO1, PIANP, SNAPIN, DCAF6, ACVR1B, AKTIP, DNAJC1, PPP2R2D, LOC728730, TARS2, TBX6, RC3H1, ARIH1, TMEM68, DNASE2, RAB5C, EDEM3, TMEM132A, SUCLG1, BTG2, GDPD1,
CMTM8, COIL, FMO5, ECHS1, PEX7, SEC23IP, ZMIZ1, VPS72, WSB2, TCEAL8, GPBP1, METTL25B, METRN, NUDT17, H3P6, MRPS35, LRRFIP1, NECTIN4, COXFA4, ACOT1, ALPK1, C1orf74, PPFIA1, ZDHHC9, RNF111,
SLC25A41, RHOC, NIT1, COA1, TLE2, IDE, PIGV, NPDC1, RAB10, LOC100130987, MCEE, ACHE, SEC22C, GLB1, FAM114A1, POMZP3, ABCC6, RHBDL2, CHMP2A, PCP2, COX11, MXD4, LINC00674, STRAP, BOLA1,
PLA2G15, EARS2, ATP2C2, NPEPPS, TAX1BP1, IFT46, TMEM64, SSR4, MTA3, KBTBD7, G6PD, YBX2, ZNF669, DOP1B, ABHD11, PLCH1, DDTL, CFAP61, UBE2D4, TMBIM4, WDR20, ZSCAN29, SLC1A1, DHRS2, CATSPER2P1,
SF3B3, ELOA-AS1, RWDD2A, ILRUN, ATP5ME, ARHGAP44, GRIP1, SOX13, BRWD3, ERMARD, RPS15A, ANKRD31, PPA1, FLAD1, NME3, ACY1, AIF1L, LAMTOR2, ZMPSTE24, RNF14, BCL3, ADORA2A-AS1, SCARB2, HOMEZ, ERI2,
EEF1A1, FAABTP, HSPA1B, MT-ND6, BNIP3, TNKS2, HSPA12A, PARP11, JMJD7, VPS45, PPIP5K1, TMEM187, VAMP5, DUS1L, PDIA3, ARFGEF3, RFX5, CPEB3, SEMA4A, SEC16A, INSR, LOC100506985, PRDX1, BCAM, NEBL,
SCAP, FBXO16, PFKFB1, BDH1, POLI, CLHC1, TSPAN15, STUB1, PPP1R27, EIF2S3, PACC1, MOB4, STAM2, IGSF3, LOC81691, DDX28, HADH, KLHL8, ERLEC1, PDSS2, PDIK1L, ATP6V0E1, FN3KRP, TSC22D1, PBXIP1,
ETFBKMT, MAGI2, RPS4X, UBFD1, EIF4E, ASAP3, PHF13, ATP6V1H, SLC16A13, TOB1-AS1, NTPCR, SETDB1, CFAP45, POLL, TMEM116, TLE6, SEZ6L2, ABCB10, CFAP221, GSKIP, PMS2, PHEX, HYCC2, COMT, GNRHR2,
MICAL2, MAP2K5, MGC16275, MORF4L2-AS1, NUDT8, ADSS2, GPR107, GRK2, MTSS2, FIG4, SLC2A13, RANBP9, COG3, TMEM229B, TINCR, SLC39A9, FRAT1, RNF141, IL17RA, PRRT3, DCAF11, TACO1, FOXP3, PPP6R3, JMJD8,
HSP90AA1, DENND4C, MIR4639, HAX1, SLC25A38, GOLGA4, PTPN6, RAB3IP, MTMR7, KCTD1, SLC35A2, ABHD15, NDUFA1, TMEM191A, TYMP, EIF4A2, AACS, CCDC121, ZMAT5, SIDT1, ZDHHC3, TPT1, ARNT, JAGN1, CCNI,
ZMYND12, RPL7A, QARS, RPL37A, DRAM2, AEBP2, PIGS, ESPN, CDS1, CERS6, COA3, NIPA1, PKLR, LOC390806, SCAMP3, TDRKH, PPCS, NOL3, ZNF581, TRAPPC13, TOR3A, FHIP2A, PEX13, EPRS1, MRPL51,
GRK3, F12, LOC100127974, NODAL, GLUD1, EML2, EPHX1, ENSA, PTEN, MT-CO2, SEC62, AARS1, PGRMC2, CCDC47, DTL, XKR9, CILP2, RRP15, SCAPER, F11R, NAAA, CACNB3, NBR1, ENPP1, SDF2,
WBP11P1, IPMK, PPP2R5C, RPRD1A, NSD3, MIEN1, ABHD14A-ACY1, THUMPD1, CMAS, POLB, SERP1, TMEM232, NAT1, KCTD13, CACNA2D2, SEC24B, P3H3, M6PR, ATG4A, GK, GINM1, VMO1, PHYH, HPX, CCR10,
FAM174B, ASS1, ZNF695, AP1M2, ADGRB2, SNRPE, LIMD1-AS1, GCA, CCDC87, PEX1, ARHGAP24, RGL2, TTYH1, KRAS, IPPK, RPL11, CASZ1, ATP8B1, TMT1A, MIR4647, NFS1, TANGO2, IREB2, RNF185, SDSL,
GATAD2B, EEF1D, OAZ2, MFF, TTC39A, IGFLR1, ZFAND6, RNF187, BCORL1, RTCB, HEATR1, ST13, SECTM1, NDUFS2, BLOC1S3, GPAT4, TMC4, METTL2A, SELENOM, LINC00957, CFAP126, SELENOS, FCSK, RPS27L, MPND,
PPP6C, CIAO1, PAFAH1B3, TOMM70, FBXO24, IDH3A, USP5, PCTP, TRAK2, TCTN3, OXLD1, B3GNT4, DSTNP2, LAMB2P1

Low expression (230):
GNG3 TTC41P LOC100507634 G3BP1 LOC100133315 EPC2 SNORD31 TRIT1 BMP8A USP49 CNTF LOC100132356 OSBPL9 PABPC1L SNORA63 MACF1 LMO4 SNORD25 SNORD56 MFAP4 MEN1 CENATAC SNORD10 STXBP5-AS1 FOXRED1
LOC100131262 PHRF1 GTPBP8 PANX1 NOL12 FUBP1 LOC100289511 RRM2 WDR4 SNORD14A NPM3 RBM28 WASHC2C RPL13AP20 MAPK7 RIC8A SNORD30 SNORD50B ANKLE1 SF1 SLC34A3 WDR97 ARID5A LRRC69 CEP164
SNORD28 NRAS TRMT13 RSPH9 ZBTB12 MIR4741 ARHGEF1 SNORA21 U2AF1 ACADS RSU1 BICD1 PLEKHM2 ETV5 SNORD23 TJAP1 TAF6L CPSF7 PPP1R15A NPPA-AS1 DHX34 FRMD8 ZNF789 SNORA57 RNH1
PAN3-AS1 LOC100506136 SIRAL2 SNORA40 PCNT MIR25 LOC100506518 GANAB PDF AGBL2 YJEFN3 ANKH YOD1 ZNRD2-DT CTPS1 RRP1 PFAS WDR74 LOC100335030 PRR22 LOC644961 SNORA66 SNORD55 RABL2A MCRS1
HDAC1 FANCB USP2-AS1 SMYD3 SMG5 GOPC GLMN AP2A2 ARAP1-AS2 TTC32 DUS3L SNORD101 TAF1C HP1BP3 UBE2E3 PSMD13 KPNA5 AGPS CCDC86 MAP3K14 PABPN1 LSS POLR2G CNNM3-DT LOC283922
WRAP53 PIDD1 SNORD27 SAPCD1 BCL2L2-PABPN1 SNHG1 INTS4 SNRNP70 XPO4 CDC14A LOC100506562 SAFB2 DLK2 SMG1P2 SNORA55 CLCN6 UCKL1-AS1 NPR2 ACIN1 SLC25A22 SRSF5 PRICKLE4 CCDC150 SLFNL1 CKMT2-AS1
ANKS3 RNASEH2B THUMPD3-AS1 CORO1C MIR1292 ANKRD36B CBR1 OSBPL8 RBM22 CCNDBP1 HNRNPUL2 GTSE1 DEAF1 ACOT9 NXF1 SPAG7 TM4SF19 TNFRSF6B LOC100506235 C21orf58 YEATS2 GATD1 SOS1-IT1 SSC5D LOC100652897
AK2 ACSL4 LRRC39 RPS6KA3 DDX51 NAA40 HLA-A MCM9 PTCH2 SRRT TSEN2 LOC256880 MIR4453HG CHRAC1 DCAF16 ASXL1 JRKL LDAH SNORD94 TIPARP-AS1 INPP5B SPEN-AS1 SMG1P1 BAG2 SLC5A3
ALMS1 SNORA8 EBLN2 EXOG MYLK2 BMP2K SSH1 MAT2A RSRP1 SNHG4 DCBLD1 XRN2 MTHFD1L CACTIN-AS1 SNORA52 MAP6D1 VPS13A-AS1 LIME1 ATXN7L2 SNORD26 SSRP1 RRN3P3 QTRT1 CEP135 RDH5
DLEU2L SLX9 UBAP1L ACTG1 CISD2
